Compounds and their targets, Probes & Drugs
Organism: Homo sapiens
Each line gives the genes, then the name.

LMNA (biochemical pActivity 5.1) -> WAY-616490
LMNA (biochemical pActivity 5.1) -> PD229640
LMNA (biochemical pActivity 5.1); AMPC (biochemical pActivity 4.4) -> MANDELIC ACID
LMNA (biochemical pActivity 5.1); CASP1 (biochemical pActivity 4.6) -> PIROMIDIC ACID
LMNA (biochemical pActivity 5.1); HTT (biochemical pActivity 5.0); RORC (biochemical pActivity 5.0) -> WAY-344727
LMNA (biochemical pActivity 5.1); MAPT (biochemical pActivity 6.6); RXFP1 (biochemical pActivity 4.75) -> PD234017
LMNA (biochemical pActivity 5.1); TDP1 (biochemical pActivity 4.75); LEF (biochemical pActivity 6.3) -> Yamatetan
LMNA (biochemical pActivity 5.1); TGR (biochemical pActivity 4.3) -> PD232504
LMNA (biochemical pActivity 5.15) -> (6R)-Folinic acid
LMNA (biochemical pActivity 5.15) -> meticillin
LMNA (biochemical pActivity 5.15) -> WAY-333956
LMNA (biochemical pActivity 5.15) -> WAY-329595
LMNA (biochemical pActivity 5.15) -> PD164076
LMNA (biochemical pActivity 5.15) -> PD228808
LMNA (biochemical pActivity 5.15); HTT (biochemical pActivity 4.45) -> WAY-349708
LMNA (biochemical pActivity 5.15); MAPT (biochemical pActivity 5.0) -> PD233027
LMNA (biochemical pActivity 5.15); TP53 (biochemical pActivity 6.6); RXFP1 (biochemical pActivity 4.5) -> PD226077
LMNA (biochemical pActivity 5.2) -> Phosphoramidon disodium
LMNA (biochemical pActivity 5.2) -> PD217701
LMNA (biochemical pActivity 5.2) -> PD231978
LMNA (biochemical pActivity 5.2) -> PD234029
LMNA (biochemical pActivity 5.2); FTL (biochemical pActivity 4.25); RORC (biochemical pActivity 4.7) -> WAY-345694
LMNA (biochemical pActivity 5.2); FTL (biochemical pActivity 4.95) -> PD232226
LMNA (biochemical pActivity 5.2); HTT (biochemical pActivity 6.25); MAPT (biochemical pActivity 5.05) -> PD230987
LMNA (biochemical pActivity 5.2); KDM4E (biochemical pActivity 4.4) -> WAY-341375
LMNA (biochemical pActivity 5.2); KMT2A (biochemical pActivity 4.5); MEN1 (biochemical pActivity 4.5) -> SULFABENZAMIDE
LMNA (biochemical pActivity 5.2); POLB (biochemical pActivity 4.1) -> PD229827
LMNA (biochemical pActivity 5.2); RORC (biochemical pActivity 4.45) -> FQI 1
LMNA (biochemical pActivity 5.2); TGR (biochemical pActivity 6.5) -> PD229688
LMNA (biochemical pActivity 5.25) -> WAY-646090
LMNA (biochemical pActivity 5.25) -> WAY-625308
LMNA (biochemical pActivity 5.25) -> WAY-194754
LMNA (biochemical pActivity 5.25) -> PD231795
LMNA (biochemical pActivity 5.25) -> PD232856
LMNA (biochemical pActivity 5.25) -> PD232925
LMNA (biochemical pActivity 5.25) -> PD233342
LMNA (biochemical pActivity 5.25); ALDH1A1 (biochemical pActivity 4.55) -> WAY-645512
LMNA (biochemical pActivity 5.25); MAPT (biochemical pActivity 5.85) -> PD227944
LMNA (biochemical pActivity 5.25); NFO (biochemical pActivity 6.1) -> CHOLINE BROMIDE
LMNA (biochemical pActivity 5.25); RORC (biochemical pActivity 8.49); TSHR (biochemical pActivity 5.1) -> PD077456
